Organism: Homo sapiens
Source: Probes & Drugs

Targets (5):
- ADORA3 (adenosine A3 receptor): cellular pActivity 5.97
- ATP6AP1 (ATPase H+ transporting accessory protein 1): biochemical pActivity 7.0
- ATP6V1A (ATPase H+ transporting V1 subunit A): inhibitor
- P2RX3 (purinergic receptor P2X 3): cellular pActivity 6.12
- VATB: biochemical pActivity 7.52

Compound: bafilomycin A1
